Australian bat lyssavirus human/AUS/1998: curated Gene Ontology annotations
Source: UniProt-GOA
Evidence codes: ISS sequence or structural similarity

negative stranded viral RNA replication (biological process, GO:0039689)
- L (Large structural protein): involved in, ISS

host cell cytoplasm (cellular component, GO:0030430)
- L: located in, ISS

GTPase activity (molecular function, GO:0003924)
- L: enables, ISS
